PMC10363146-41598 2023 38681 MOESM1 ESM.pdf-500-SP3 SP3
Homo sapiens, Enrichr library Rummagene transcription factors

Study: PMC10363146
Set type: gene sets mined from supplementary tables of open-access papers
Resource: https://rummagene.com/

Genes (42):
- KRTAP4-12 (keratin associated protein 4-12)
- LRRC73 (leucine rich repeat containing 73)
- PSG8 (pregnancy specific beta-1-glycoprotein 8)
- UGT1A9 (UDP glucuronosyltransferase family 1 member A9)
- PSG4 (pregnancy specific beta-1-glycoprotein 4)
- CASP7 (caspase 7)
- CEACAM6 (CEA cell adhesion molecule 6)
- FAM117B (family with sequence similarity 117 member B)
- PPP2R5C (protein phosphatase 2 regulatory subunit B'gamma)
- PSG3 (pregnancy specific beta-1-glycoprotein 3)
- ACP1 (acid phosphatase 1)
- RXYLT1 (ribitol xylosyltransferase 1)
- C1D (C1D nuclear receptor corepressor)
- GPR161 (G protein-coupled receptor 161)
- DCAF17 (DDB1 and CUL4 associated factor 17)
- UGT1A8 (UDP glucuronosyltransferase family 1 member A8)
- KRTAP4-6 (keratin associated protein 4-6)
- DEGS1 (delta 4-desaturase, sphingolipid 1)
- UGT1A7 (UDP glucuronosyltransferase family 1 member A7)
- ZRANB3 (zinc finger RANBP2-type containing 3)
- PSG1 (pregnancy specific beta-1-glycoprotein 1)
- GRPEL2 (GrpE like 2, mitochondrial)
- KRT32 (keratin 32)
- TOM1L1 (target of myb1 like 1 membrane trafficking protein)
- PCDHGB8P (protocadherin gamma subfamily B, 8 pseudogene)
- CMTR1 (cap methyltransferase 1)
- CEACAM1 (CEA cell adhesion molecule 1)
- TUBGCP4 (tubulin gamma complex component 4)
- PSG6 (pregnancy specific beta-1-glycoprotein 6)
- SDCBP (syndecan binding protein)
- GPHN (gephyrin)
- KRTAP4-7 (keratin associated protein 4-7)
- UGT1A10 (UDP glucuronosyltransferase family 1 member A10)
- PSG7 (pregnancy specific beta-1-glycoprotein 7)
- TSG101 (tumor susceptibility 101)
- SLC39A14 (solute carrier family 39 member 14)
- IFITM5 (interferon induced transmembrane protein 5)
- RRAGB (Ras related GTP binding B)
- PSG9 (pregnancy specific beta-1-glycoprotein 9)
- CEACAM7 (CEA cell adhesion molecule 7)
- KRTAP4-11 (keratin associated protein 4-11)
- CEACAM5 (CEA cell adhesion molecule 5)
